Cell type: Endocardial cells, Heart
Species: Mus musculus
Database: singleCellBase
Papers: Pitx2 maintains mitochondrial function during regeneration to prevent myocardial fat deposition | Single-cell transcriptomics of 20 Mouse organs creates a Tabula Muris | Single-Cell RNA-Seq of the Developing Cardiac Outflow Tract Reveals Convergent Development of the Vascular Smooth Muscle Cells | Single-Nucleus Sequencing of an Entire Mammalian Heart: Cell Type Composition and Velocity | Integrative Cluster Analysis of Whole Hearts Reveals Proliferative Cardiomyocytes in Adult Mouse
Tissue: Heart

Markers, PMID 30143541 (1):
- Npr3 (natriuretic peptide receptor 3)

Markers, PMID 30283141 (2):
- Npr3 (natriuretic peptide receptor 3)
- Pecam1 (platelet/endothelial cell adhesion molecule 1)

Markers, PMID 30283141 (1):
- Npr3 (natriuretic peptide receptor 3)

Markers, PMID 31365875 (2):
- Cdh5 (cadherin 5)
- Ecscr (endothelial cell surface expressed chemotaxis and apoptosis regulator)

Markers, PMID 32013057 (37):
- Crim1 (cysteine rich transmembrane BMP regulator 1)
- Nxn (nucleoredoxin)
- Gpm6a (glycoprotein m6a)
- Actn1 (actinin, alpha 1)
- Nuak1 (NUAK family, SNF1-like kinase, 1)
- Epha7 (Eph receptor A7)
- Kank1 (KN motif and ankyrin repeat domains 1)
- Sncaip (synuclein, alpha interacting protein (synphilin))
- Acvr1 (activin A receptor, type 1)
- Pecam1 (platelet/endothelial cell adhesion molecule 1)
- Bmx (BMX non-receptor tyrosine kinase)
- Tmtc
- Plxna4 (plexin A4)
- Smoc1 (SPARC related modular calcium binding 1)
- Cdh11 (cadherin 11)
- Setbp1 (SET binding protein 1)
- Thsd4 (thrombospondin, type I, domain containing 4)
- Cemip2 (cell migration inducing hyaluronidase 2)
- Plagl1 (pleiomorphic adenoma gene-like 1)
- Itgbl1 (integrin, beta-like 1)
- Cfh (complement component factor h)
- Efnb2 (ephrin B2)
- Kcnc2 (potassium voltage gated channel, Shaw-related subfamily, member 2)
- Ptpn14 (protein tyrosine phosphatase, non-receptor type 14)
- Cgnl1 (cingulin-like 1)
- Rps6ka2 (ribosomal protein S6 kinase A2)
- Fgf14 (fibroblast growth factor 14)
- Tmtc1 (transmembrane and tetratricopeptide repeat containing 1)
- Eng (endoglin)
- Pdlim3 (PDZ and LIM domain 3)
- Eln (elastin)
- Pir (pirin)
- Foxp1 (forkhead box P1)
- Unc13b (unc-13 homolog B)
- Dennd5b (DENN domain containing 5B)
- Npr3 (natriuretic peptide receptor 3)
- Vwf (Von Willebrand factor)

Markers, PMID 32384695 (5):
- Cytl1 (cytokine-like 1)
- Npr3 (natriuretic peptide receptor 3)
- Tm4sf1 (transmembrane 4 superfamily member 1)
- Tmem108 (transmembrane protein 108)
- Vwf (Von Willebrand factor)
